# DNA synthesis involved in UV-damage excision repair

Organism: Candida parapsilosis CDC317
Source: Gene Ontology annotations
Aspect: biological process
Evidence codes: IEA electronic annotation

Any DNA synthesis that is involved in UV-damage excision repair.

Genes annotated directly (2):
- HYS2 (DNA-directed DNA polymerase delta subunit): acts upstream of or within, IEA
- POL3 (DNA-directed DNA polymerase delta): acts upstream of or within, IEA

Identifier: GO:1904161
Synonyms: DNA synthesis involved in UV-damaged DNA endonuclease-dependent excision repair; DNA synthesis involved in UVDE-dependent excision repair; DNA synthesis involved in UVER
Parent terms: is a DNA synthesis involved in DNA repair; part of UV-damage excision repair
